Organism: Xenopus laevis
Source: Gene Ontology annotations
Aspect: biological process
Evidence codes: IEA electronic annotation; ISS sequence or structural similarity

Genes annotated directly (1):
- ppp1cb.L (protein phosphatase 1, catalytic subunit, beta isozyme L homeolog): acts upstream of or within, ISS

Genes annotated directly: acts upstream of or within, IEA (8):
abl2.L abl2.S crkl.L crkl.S lama4.L lama5.L lmo7.L lmo7.S

Further genes annotated to more specific terms (52):
- brd4.L (bromodomain containing 4 L homeolog)
- vtcn1.L
- cd274.L (CD274 molecule L homeolog)
- ndnf.L (neuron-derived neurotrophic factor L homeolog)
- pdcd1l2l.L
- abl1.S (ABL proto-oncogene 1, non-receptor tyrosine kinase S homeolog)
- pdcd1lg1.L
- pag1.L (phosphoprotein membrane anchor with glycosphingolipid microdomains 1 L homeolog)
- limch1.L (LIM and calponin homology domains 1 L homeolog)
- vtcn1.2.L
- agr2.L (anterior gradient 2, protein disulphide isomerase family member L homeolog)
- ambra1.S (autophagy/beclin-1 regulator 1 S homeolog)
- dusp22a.L (dual specificity protein phosphatase 22-A L homeolog)
- popdc1.L (popeye domain cAMP effector 1 L homeolog)
- pkp1.S (plakophilin 1 S homeolog)
- nat8.6.S (N-acetyltransferase 8 gene 6 S homeolog)
- brd4.S (bromodomain containing 4 S homeolog)
- pdcd1lg2.L
- vsig4.L (V-set and immunoglobulin domain containing 4 L homeolog)
- agr2.S (anterior gradient 2, protein disulphide isomerase family member S homeolog)
- cblb.S (Cbl proto-oncogene B, E3 ubiquitin protein ligase S homeolog)
- sox12.S (SRY-box 12 S homeolog)
- ap1ar.S (adaptor related protein complex 1 associated regulatory protein S homeolog)
- pkp1.L (plakophilin 1 L homeolog)
- tmx1.L (thioredoxin-related transmembrane protein 1 L homeolog)
- znf703.S (zinc finger protein 703 S homeolog)
- adam10.S (ADAM metallopeptidase domain 10 S homeolog)
- cblb.L (Cbl proto-oncogene B, E3 ubiquitin protein ligase L homeolog)
- bcl6.S (BCL6, transcription repressor S homeolog)
- foxo3.L (forkhead box O3 L homeolog)
- btn2a2.L (butyrophilin subfamily 2 member A2 L homeolog)
- fzd4.S (frizzled class receptor 4 S homeolog)
- cbll1.S (Cbl proto-oncogene-like 1, E3 ubiquitin protein ligase S homeolog)
- cd86.S (T-lymphocyte activation antigen CD86 S homeolog)
- jak2.L (Janus kinase 2 (a protein tyrosine kinase) L homeolog)
- tyk2.L (tyrosine kinase 2 L homeolog)
- dusp3.L (dual specificity phosphatase 3 L homeolog)
- pag1.S (phosphoprotein membrane anchor with glycosphingolipid microdomains 1 S homeolog)
- tmx1.S (thioredoxin-related transmembrane protein 1 S homeolog)
- dusp22.L (dual specificity phosphatase 22 L homeolog)
- hsph1.S (heat shock protein family H (Hsp110) member 1 S homeolog)
- icoslg.S
- grem1.L (gremlin 1, DAN family BMP antagonist L homeolog)
- pten.L (phosphatase and tensin homolog L homeolog)
- itgb1bp1.S (integrin subunit beta 1 binding protein 1 S homeolog)
- dusp22.S (dual specificity phosphatase 22 S homeolog)
- klhl25.L (kelch like family member 25 L homeolog)
- hsph1.L (heat shock protein family H (Hsp110) member 1 L homeolog)
- btn2a2.S (butyrophilin subfamily 2 member A2 S homeolog)
- bcl6.L (BCL6, transcription repressor L homeolog)
- ap1ar.L (adaptor related protein complex 1 associated regulatory protein L homeolog)
- znf703.L (zinc finger protein 703 L homeolog)

GO term: regulation of cell adhesion
Any process that modulates the frequency, rate or extent of attachment of a cell to another cell or to the extracellular matrix.
Identifier: GO:0030155
Parent terms: is a regulation of cellular process
Regulates: regulates cell adhesion
Child terms with annotated genes: negative regulation of cell adhesion (21); regulation of cell-substrate adhesion (10); regulation of cell-cell adhesion (35); positive regulation of cell adhesion (14)
